GO term: organelle transport along microtubule
Species: Gallus gallus
Database: Gene Ontology annotations
Description: The directed movement of an organelle along a microtubule, mediated by motor proteins. This process begins with the attachment of an organelle to a microtubule, and ends when the organelle reaches its final destination.
Identifier: GO:0072384
Synonyms: microtubule-based organelle localization
Parent terms: is a transport along microtubule; is a establishment of organelle localization
Child terms with annotated genes: nuclear migration along microtubule (5); peroxisome transport along microtubule (1); vesicle transport along microtubule (26); mitochondrion transport along microtubule (14); minus-end-directed organelle transport along microtubule (2); plus-end-directed organelle transport along microtubule (2)
Aspect: biological process
Evidence codes: IBA biological aspect of ancestor; IEA electronic annotation; ISS sequence or structural similarity

Genes annotated directly (2):
- ARHGAP21 (Rho GTPase activating protein 21): involved in, IBA; IEA
- BORCS5 (BLOC-1 related complex subunit 5): involved in, ISS; IBA

Further genes annotated to more specific terms (47):
KIF28P, AP3M2, HAP1, ARMC10, FYCO1, TRAK1, KIF5B, RHOT2, KIF16B, LOC107050879, NDEL1, VAMP7, BLOC1S2, NEFH, HIF1A, BICDL1, DTNBP1, DYNC1I1, TRAK2, SUN2, ACTR10L, BICD1, AP3S1, MREG, KIF1A,
SYBU, BLOC1S6, RUFY4, ACTR10, HTT, RHOT1, KIF1B, NEFL, ACTR1A, AP3M1, AP3B2, NDE1, DCTN2, BLOC1S5, KIF1BP, PEX14, SUN1, BLOC1S1, SPAST, TMEM201, HSBP1, AP3D1
